Organism: Canis lupus familiaris
Source: Gene Ontology annotations
Aspect: cellular component
Evidence codes: IBA biological aspect of ancestor; IEA electronic annotation

Genes annotated directly (3):
- LSM11 (LSM11, U7 small nuclear RNA associated): part of, IEA
- SLBP (stem-loop histone mRNA binding protein): part of, IBA; IEA
- SLBP2 (uncharacterized LOC474694): part of, IBA; IEA

GO term: histone pre-mRNA 3'end processing complex
A ribonucleoprotein that binds to specific sites in, and is required for cleavage of, the 3'-end of histone pre-mRNAs. The complex contains the U7 snRNP and additional proteins, including the stem-loop binding protein (SLBP) and the exonuclease 3'hExo/Eri-1.
Identifier: GO:0071204
Synonyms: histone 3'end pre-mRNA complex
Parent terms: is a nuclear protein-containing complex; is a ribonucleoprotein complex
